cardiac cell fate determination (GO:0060913)
Rattus norvegicus, miEAA, GO Annotations indirect mature

microRNAs (1):
rno-miR-31a-5p
